ZNF232 (zinc finger protein 232)
Homo sapiens, ChEA3 tissue library, circulatory

Content: genes co-expressed with the factor in samples of this tissue

Co-expressed genes (300):
CLP1, WASHC2FP, ZNF174, NUDT16L1, MESP1, NOXO1, RP5-862P8.2, WNT10B, GLS2, NICOL1, CCDC157, MRPS26, ATRIP, RASL10A, CHMP4BP1, LAG3, RP11-195F19.5, NRN1L, RP11-277P12.6, CMTM8, LYSMD2, BAAT, GPR19, CNBD2, AURKAP1,
ZMYND15, RP11-96L14.7, GFI1, RP11-178C3.1, SH3GL3, EMX1, GPR55, CTD-2006C1.13, RP11-834C11.12, ZAR1L, HOXC10, MRPL40P1, AC092651.1, TRBJ2-1, MED31, FOXH1, MYBPC2, TPSD1, SDR42E2, EFCAB14P1, NDUFB9P1, CFAP45, SULT6B1, GARIN4, RP11-790I12.6,
RP11-589N15.1, LAIR2, MTCO2P33, RP11-63A23.2, BARX1, CTD-2647E9.1, SSX5, TMPOP1, EPHA10, TRAJ4, GOLGA8F, RP3-477M7.5, RPL30P11, RP11-402P6.6, PTP4A1P5, RP11-618I10.3, FCGR1CP, RP11-791G16.5, NT5M, RPSAP73, CTD-2200P10.3, GS1-115M3.4, RPL31P9, TMPRSS11CP, CTD-2057J6.2,
EIF4E2P2, RP11-704M14.2, C1DP4, C1GALT1P1, RP11-164O23.5, RPL37P2, HIGD1AP3, RP11-622A1.1, H2BC2P, RP11-141C7.5, CYCSP1, RPS29P12, CTD-2353N24.1, SETP7, C19orf38, SUGT1P2, TRAV5, ITIH4, RPL37P10, SMIM11P1, AC004920.2, GPATCH11P1, MRPS18CP4, CTD-2309H9.4, RP11-158I9.1,
IZUMO4, RP11-829H16.1, AGGF1P6, RP11-366M4.17, CCL8, RPL17P11, CYCSP44, DPM3, TEN1, FAM238A, RP6-22P16.1, HMGN2P9, CYCSP30, RPL21P24, KLF3P1, CYCSP43, NDUFS5P3, TCHH, OR10AA1P, POP4, RP11-366M4.15, FOXE1, DPPA5P1, HMGN2P24, TMEM114,
KLF2P1, FRMD8P1, RPL39P33, RP11-420K14.1, CTC-470C15.1, HIGD1AP14, RP11-331H13.1, TESK2, RPS15AP18, CPA3, RP11-102M11.1, H2BC20P, OR2T11, RP11-156G14.6, AC074338.4, CTC-398G3.1, RP11-190C22.1, RP11-14K2.1, AC009362.2, RP11-1217F2.1, RP11-68I18.2, FBXO16, RPL31P12, RP11-561N12.2, CLDN16,
AC108059.2, SCAND1, BIK, RP11-810O3.2, HMGN2P34, XTBD1P2, TMPRSS11A, RPL13AP, NELFA, FADS2B, AGGF1P9, NDUFB4P12, AL132640.1, ZNF735, HMGB3P18, RPS27P20, RPS19P1, NCF1B, CLUL1, ASGR2, RPL39P28, RPL37P1, MTCO3P8, RP11-446P9.1, RP11-268I9.4,
RPS26P43, SNRPEP5, AOC1, EIF3KP3, PITHD1, CYP21A2, CTD-2509G16.1, RP11-410C4.1, HCG4P11, LGALS7B, RP11-756A22.7, RP4-799P18.5, AC068044.1, EIF1P6, RP13-198D9.4, RP11-973N13.5, SLC39A5, CICP12, RP5-882O7.1, RPS19P3, DYNLT2B, OR4F13P, CYCSP28, HIGD1AP12, AC007325.1,
SMIM35, CRLF2, RPL31P7, DNAJC17, GOLGA8G, KAT14, LYSET, SLC18A2, RP1-273G13.2, RPS15AP1, TOP3BP1, RP11-1094M14.7, AC006042.8, POLR3GP1, RP13-444K19.1, RP5-1118D24.2, EIF1P1, TMEM203, GZMA, TSTD1, CLPS, RP5-1174J21.1, CST5, WNT10A, FCF1P7,
TEKT3, FTH1P22, CHEK2P2, UBE2V1P3, AF241726.2, HMGN2P3, MED28P4, AC025750.5, CTD-3066C23.1, RPL21P122, RP11-158D2.1, RP4-814D15.2, CYCSP20, CYB5AP4, PCDHB10, TRAJ32, SKAP1, ST20, TRGV4, AC007389.2, CHCHD4, H3C9P, NEURL1, PHOSPHO2, C1DP2,
RPL18AP15, CTD-2299I21.1, NHERF1, HMGB1P19, RPL23AP38, MTND4LP1, GPS2, ARL6IP1P2, TTLL10, SLC7A5P1, IFITM8P, RFESD, TMSB4XP2, FAM133CP, CIMAP1B, C1DP3, RP11-480N24.4, RP11-174N3.4, RP11-457M11.6, ILDR1, IL2, RPL23AP19, H3P36, RPL23AP16, ARMC12,
HMGN2P30, FAM178B, CCDC28A-AS1, RPS17P14, RPS15AP9, UQCC4, RP11-76H14.2, CTD-3105H18.5, TERB1, RP11-78H18.2, RP5-875O13.6, BP-2168N6.3, AC007906.1, RP11-820K3.3, CTD-3092A11.1, RP5-1009N12.1, TMSB10P1, FUT3, VSIG1, NOXA1, CEACAM4, ZNF17, ZNF679, GPR42, RNF43
